# mitochondrial outer membrane translocase complex

Organism: Homo sapiens
Source: Harmonizome dataset COMPARTMENTS Text-mining Protein Localization Evidence Scores
Set type: cellular component
Association: protein-cellular component associations from automated text-mining of biomedical literature
Measurement: association by text-mining

A large complex of the mitochondrial outer membrane that mediates transport of proteins into all mitochondrial compartments. (Gene Ontology, GO_0005742)

Genes (31):
TOMM40, TOMM20, TOMM7, TIMM23, TOMM5, SAMM50, TIMM50, TIMM17A, MTX1, TIMM22, TIMM13, TIMM9, TOMM22, TIMM10, ATP6V1D, MTX2, HSP90AA1, HSPA4, DNAJC19, PAEP, TIMM8A, CYP27A1, VDAC1, TAFAZZIN, PPIG,
CYP2E1, TOB1, TIMM44, VDAC2, IMMT, MMP10
